Set: RGS domain
Organism: Caenorhabditis elegans
Source: WormEnrichr library InterPro Domains 2019
Set type: genes whose proteins contain a domain or belong to a family

Genes (14):
- axl-1 (Axin-like protein 1)
- egl-10 (Regulator of G-protein signaling egl-10)
- grk-1 (G protein-coupled receptor kinase 1)
- grk-2 (G protein-coupled receptor kinase 2)
- pry-1 (Axin-like protein pry-1)
- rgs-1 (RGS domain-containing protein;Regulator of G-protein signaling rgs-1)
- rgs-10 (Regulator of G-protein signaling rgs-10)
- rgs-11 (Regulator of G-protein signaling rgs-11)
- rgs-2 (RGS domain-containing protein;Regulator of G-protein signaling rgs-2)
- rgs-3 (RGS domain-containing protein;Regulator of G-protein signaling rgs-3)
- rgs-5 (RGS domain-containing protein;Regulator of G-protein signaling rgs-5)
- rgs-6 (Regulator of G-protein signaling rgs-6)
- rgs-7 (C2 domain-containing protein;RGS domain-containing protein;Regulator of G-protein signaling rgs-7)
- rgs-9 (Regulator of G-protein signaling rgs-9)
